Regulator (lncRNA or gene): HOTAIR (HOX transcript antisense RNA) (part 2 of 2)
Species: Homo sapiens
Database: LncTarD

Negatively regulated targets, continued:
- CDKN1A (cyclin dependent kinase inhibitor 1A): Colorectal cancer, cell proliferation(+);cell invasion(+);cell migration(+);apoptosis process(-); Lung adenocarcinoma, chemoresistance(+); Cervical cancer, radioresistance(+);cell proliferation(+);apoptosis process(-);cell migration(+);cell cycle(+); Breast cancer, cell cycle(+); Malignant glioma, histone modification, cell proliferation(+);cell migration(+);cell invasion(+);apoptosis process(-);epithelial to mesenchymal transition(+); PMID 29808247, 24155936, 25547435, 28122024, 32978667
- CDKN2A (cyclin dependent kinase inhibitor 2A): Osteosarcoma, DNA methylation, chemosensitivity(+);cell viability(+);apoptosis process(-); Hepatocellular carcinoma, tumorigenesis(-); PMID 28730284, 26024833, 27168727, 29843138
- CENPE (centromere protein E): Malignant glioma, histone modification, cell proliferation(+);cell migration(+);cell invasion(+);apoptosis process(-);epithelial to mesenchymal transition(+); PMID 32978667
- CEP55 (centrosomal protein 55): Malignant glioma, histone modification, cell proliferation(+);cell migration(+);cell invasion(+);apoptosis process(-);epithelial to mesenchymal transition(+); PMID 32978667
- CHUK (component of inhibitor of nuclear factor kappa B kinase complex): Liver cancer, epigenetic regulation, telomerase activity(+); PMID 27367027
- COL1A1 (collagen type I alpha 1 chain): Osteonecrosis, cell proliferation(+);cell differentiation(+); PMID 32714991
- CYCS (cytochrome c, somatic): Head and neck squamous cell carcinoma, apoptosis process(-); PMID 26592246
- E-cadherin: Gastric cancer, histone modification, epithelial to mesenchymal transition(+);cancer progression(+); PMID 30431069
- E2F1 (E2F transcription factor 1): Malignant glioma, histone modification, cell proliferation(+);cell migration(+);cell invasion(+);apoptosis process(-);epithelial to mesenchymal transition(+); PMID 32978667
- EIF4E (eukaryotic translation initiation factor 4E): Breast cancer, histone modification, cell growth(+); PMID 26719542
- EPHA1 (EPH receptor A1): Breast cancer, histone modification, angiogenesis(+); PMID 20393566
- FOXA2 (forkhead box A2): Lung adenocarcinoma, cell migration(+);cell invasion(+); PMID 26658322
- GSK3ª┬: Oral cavity cancer, PI3K/AKT/GSK3beta signaling pathway(-);apoptosis process(-);cell autophagy(+); PMID 30352996
- H3P10 (H3 histone pseudogene 10): Malignant glioma, histone modification, cell proliferation(+);cell migration(+);cell invasion(+);apoptosis process(-);epithelial to mesenchymal transition(+); PMID 32978667
- HOXA1 (homeobox A1): Small cell lung cancer, DNA methylation, chemoresistance(-); PMID 26707824
- HOXA5 (homeobox A5): Non-small cell lung cancer, cell invasion(+);cell metastasis(+); Acute myeloid leukemia, DNA methylation, apoptosis process(-);cell proliferation(+); PMID 24103700, 31168296
- HOXD10 (homeobox D10): Breast cancer, histone modification, cancer progression(+); PMID 20393566
- IKBKB (inhibitor of nuclear factor kappa B kinase subunit beta): Liver cancer, epigenetic regulation, telomerase activity(+); PMID 27367027
- IKBKG (inhibitor of nuclear factor kappa B kinase regulatory subunit gamma): Liver cancer, epigenetic regulation, telomerase activity(+); PMID 27367027
- JAM2 (junctional adhesion molecule 2): Breast cancer, histone modification, cell invasion(-);cell metastasis(-); PMID 20393566
- KIF4A (kinesin family member 4A): Malignant glioma, histone modification, cell proliferation(+);cell migration(+);cell invasion(+);apoptosis process(-);epithelial to mesenchymal transition(+); PMID 32978667
- LDHA (lactate dehydrogenase A): Breast cancer, histone modification, cell growth(+); PMID 26719542
- LILRB1 (leukocyte immunoglobulin like receptor B1): Breast cancer, epithelial to mesenchymal transition(+); PMID 25070049
- MAGI2 (membrane associated guanylate kinase, WW and PDZ domain containing 2): Cervical cancer, DNA methylation, WNT/beta-catenin signaling pathway(+); PMID 31820855
- MEG3 (maternally expressed 3): Liver fibrosis, histone modification, fibrotic(+); PMID 27979710
- miR-1: Hepatocellular carcinoma, sponge, cell proliferation(+); PMID 27895772
- miR-126-3p: Gastric cancer, sponge, chemoresistance(+);PI3K/AKT/MRP1 signaling pathway(+); PMID 27900563
- miR-130a-3p: Osteoarthritis, sponge, apoptosis process(+);cell viability(-);cell growth(-);cell autophagy(-);cell proliferation(+); PMID 31642563
- miR-17-5p: Cervical cancer, sponge, oncogenic role(+); Osteonecrosis, DNA methylation, cell differentiation(-);cell proliferation(-); PMID 28745272, 28207735
- miR-199a-5p: Skin squamous cell carcinoma, transcriptional regulation, cell stemness(+);cancer progression(+); PMID 34697449
- miR-203a-3p: Colorectal cancer, sponge, chemoresistance(+);cell proliferation(+);WNT/beta-catenin signaling pathway(+); PMID 29680837
- miR-217-5p: Hepatocellular carcinoma, sponge, cancer progression(+);apoptosis process(-);cell proliferation(+);cell migration(+);cell invasion(+);epithelial to mesenchymal transition(+); PMID 32315535
- miR-218: Colorectal cancer, epigenetic regulation, NF-kB signaling pathway(+);chemoresistance(+); Breast cancer, sponse, apoptosis process(-);DNA damage; PMID 28918035, 30429228
- miR-218-5p: Hepatocellular carcinoma, histone modification, tumorigenesis(-); PMID 26024833, 27168727, 29843138
- miR-23b-3p: Multiple myeloma, sponge, MAPK signaling pathway(+);PI3K/AKT/mTOR signaling pathway(+);p53 signaling pathway(+); PMID 34919276
- miR-330-5p: Atherosclerosis, sponge, inflammatory response(+); PMID 30187491
- miR-34a-5p: Non-small cell lung cancer, sponge, epithelial to mesenchymal transition(-); PMID 32248643
- miR-454-3p: Chondrosarcoma, epigenetic regulation, cell growth(-); PMID 28182000
- miR-613: Non-small cell lung cancer, sponge, tumorigenesis(+);cell metastasis(+); PMID 29187267
- MIR106A (microRNA 106a): Pre-eclampsia, cell proliferation(-);cell migration(-);cell invasion(-); PMID 32320706
- MIR122 (microRNA 122): Hepatocellular carcinoma, DNA methylation, cell proliferation(+);cell growth(+);tumorigenesis(+); PMID 30195653
- MIR126 (microRNA 126): Psoriasis, transcriptional regulation, cell proliferation(-);apoptosis process(+); Oral cavity cancer, sponse, PI3K/AKT/GSK3beta signaling pathway(-);apoptosis process(-);cell autophagy(+); PMID 33747185, 30352996
- MIR130A (microRNA 130a): Gallbladder cancer, sponge, oncogenic role(+); PMID 24953832, 25491133
- MIR148B (microRNA 148b): Liver fibrosis, sponge, fibrotic(+); PMID 27979710
- MIR193A (microRNA 193a): Prostate cancer, histone modification, cancer progression(-); PMID 29141691
- MIR200A (microRNA 200a): Gastric cancer, sponge, epithelial to mesenchymal transition(+); PMID 34923813
- MIR200B (microRNA 200b): Gastric cancer, sponge, epithelial to mesenchymal transition(+); PMID 34923813
- MIR200C (microRNA 200c): Gastric cancer, sponge, epithelial to mesenchymal transition(+); PMID 34923813
- MIR204 (microRNA 204): Oesophageal cancer, sponge, cell migration(+);cell invasion(+);cell proliferation(+);apoptosis process(-); PMID 31389660
- MIR205 (microRNA 205): Urinary bladder cancer, histone modification, cell migration(+);cell invasion(+);cell proliferation(+); PMID 26469956
- MIR206 (microRNA 206): Cervical cancer, cell migration(+);cell invasion(+); PMID 29391067
- MIR21 (microRNA 21): Laryngeal squamous cell carcinoma, biomarker; PMID 25099764
- MIR22 (microRNA 22): Cervical cancer, sponge, cell metastasis(+); PMID 27683269
- MIR326 (microRNA 326): Lung adenocarcinoma, chemoresistance(+); Lung cancer, cell proliferation(+);cell migration(+); Silicosis, sponge, inflammatory response(+); Oral squamous cell carcinoma, sponge, cell invasion(+);cell migration(+);cell metastasis(+); PMID 27460077, 27186394, 31642316, 31995261
- MIR34A (microRNA 34a): Gastric cancer, sponge;histone modification, chemoresistance(+);PI3K/AKT signaling pathway(+);WNT/beta-catenin signaling pathway(+);epithelial to mesenchymal transition(+); Breast cancer, cell autophagy(+); Pancreatic ductal adenocarcinoma, histone modification, cell growth(+); Cancer, cancer progression(+); Lung cancer, transcriptional regulation, PI3K/AKT signaling pathway(+); PMID 29080815, 26136075, 29469819, 27594424, 32232211, 34670194
- MIR545 (microRNA 545): Colorectal cancer, cell proliferation(+); PMID 28364379
- MIR663B (microRNA 663b): Pancreatic cancer, histone modification, cell proliferation(+); PMID 27895308
- MTHFR (methylenetetrahydrofolate reductase): Esophageal cancer, DNA methylation, chemosensitivity(-); PMID 32653028
- MUC5AC (mucin 5AC, oligomeric mucus/gel-forming): Small cell lung cancer, cell proliferation(+);cell invasion(-); PMID 24591352
- NCAPG (non-SMC condensin I complex subunit G): Malignant glioma, histone modification, cell proliferation(+);cell migration(+);cell invasion(+);apoptosis process(-);epithelial to mesenchymal transition(+); PMID 32978667
- NCAPH (non-SMC condensin I complex subunit H): Malignant glioma, histone modification, cell proliferation(+);cell migration(+);cell invasion(+);apoptosis process(-);epithelial to mesenchymal transition(+); PMID 32978667
- NLK (nemo like kinase): Malignant glioma, histone modification, cell proliferation(+);cell migration(+);cell invasion(+);apoptosis process(-);epithelial to mesenchymal transition(+); PMID 32978667
- NPM1 (nucleophosmin 1): Endometrial carcinoma, ceRNA(miR-646), cell metastasis(+); PMID 29466670
- NSG1 (neuronal vesicle trafficking associated 1): Gastric cancer, transcriptional regulation, cell proliferation(+); PMID 31281803
- NUSAP1 (nucleolar and spindle associated protein 1): Malignant glioma, histone modification, cell proliferation(+);cell migration(+);cell invasion(+);apoptosis process(-);epithelial to mesenchymal transition(+); PMID 32978667
- OGFR (opioid growth factor receptor): Hepatocellular carcinoma, cell proliferation(+); PMID 29079719
- p15: Acute myeloid leukemia, histone modification, cell proliferation(+);self-renewal(+); PMID 30172749
- PCDH10 (protocadherin 10): Breast cancer, histone modification, cancer progression(+); Cervical cancer, DNA methylation, WNT/beta-catenin signaling pathway(+); PMID 20393566, 31820855
- PCDHA1 (protocadherin alpha 1): Small cell lung cancer, cell proliferation(+);cell invasion(-); PMID 24591352
- PCDHB5 (protocadherin beta 5): Renal cell carcinoma, cell metastasis(+); Breast cancer, histone modification, cancer progression(+); PMID 28177890, 20393566
- PDCD4 (programmed cell death 4): Glioblastoma, histone modification, cell proliferation(+);cell invasion(+); Malignant glioma, histone modification, cell proliferation(+);cell migration(+);cell invasion(+);apoptosis process(-);epithelial to mesenchymal transition(+); PMID 27277755, 32978667
- PGR (progesterone receptor): Breast cancer, histone modification, cancer progression(+); PMID 20393566
- PLK4 (polo like kinase 4): Malignant glioma, histone modification, cell proliferation(+);cell migration(+);cell invasion(+);apoptosis process(-);epithelial to mesenchymal transition(+); PMID 32978667
- PRG1 (p53-responsive gene 1): Breast cancer, histone modification, cancer progression(+); PMID 20393566
- RBM38 (RNA binding motif protein 38): Hepatocellular carcinoma, cell invasion(+);cell migration(+); PMID 24663081
- RUNX3 (RUNX family transcription factor 3): Gastric cancer, interact with protein, cell invasion(+);cell migration(+); PMID 29417297
- SETD2 (SET domain containing 2, histone lysine methyltransferase): Liver cancer, transcriptional regulation, DNA repair(-);cell growth(+);cell proliferation(+); PMID 26172293
- SOX17 (SRY-box transcription factor 17): Cervical cancer, DNA methylation, WNT/beta-catenin signaling pathway(+); PMID 31820855
- TET: Cervical cancer, DNA methylation, WNT/beta-catenin signaling pathway(+); PMID 31820855
- TNFRSF10B (TNF receptor superfamily member 10b): Pancreatic cancer, histone modification, chemoresistance(+); PMID 28476883
- TP53 (tumor protein p53): Breast cancer, self-renewal(+);cell proliferation(+);cell invasion(+); Non-small cell lung cancer, histone modification, cell invasion(+); Gastric cancer, transcriptional regulation, cell proliferation(+); PMID 28122024, 28407576, 27695348, 31281803
- WIF1 (Wnt inhibitory factor 1): Esophagus squamous cell carcinoma, histone modification, WNT/beta-catenin signaling pathway(+);cell metastasis(+); Pancreatic ductal adenocarcinoma, radiosensitivity(-); Cartilage damage, WNT/beta-catenin signaling pathway(+); PMID 24118380, 26482614, 31366320

Targets reported both ways (16):
- BCL2 (BCL2 apoptosis regulator): Pre-eclampsia, apoptosis process(+); Ovarian cancer, cell proliferation(+);cell cycle(-);apoptosis process(-); Head and neck squamous cell carcinoma, apoptosis process(-); Kidney injury, apoptosis process(-); Cervical cancer, ceRNA(miR-143-3p), cell growth(+); PMID 25807808, 25796453, 26592246, 31081107, 32154165
- BMI1 (BMI1 proto-oncogene, polycomb ring finger): Hepatocellular carcinoma, tumorigenesis(-); Lymphoma, ceRNA(miR-137), cell growth(+);apoptosis process(-); PMID 26024833, 27168727, 29843138, 30848513
- CASP3 (caspase 3): Pre-eclampsia, apoptosis process(+); Ovarian cancer, cell proliferation(+);cell cycle(-);apoptosis process(-); Head and neck squamous cell carcinoma, apoptosis process(-); PMID 25807808, 25796453, 26592246
- CCND1 (cyclin D1): Ovarian cancer, ceRNA(miR-206), cell proliferation(+);cell cycle(+);cell migration(+);cell invasion(+); Esophagus squamous cell carcinoma, ceRNA(miR-1), cell cycle(-); Hepatocellular carcinoma, cell proliferation(+);cell cycle(+); Acute myeloid leukemia, ceRNA(miR-193a), oncogenic role(+); Glioblastoma, cell proliferation(+);apoptosis process(-); PMID 30205383, 27816685, 28791413, 25979172, 32176624
- CDH1 (cadherin 1): Epithelial ovarian cancer, cell invasion(+);tumorigenesis(+);cell metastasis(+);prognosis(-); Colon cancer, epithelial to mesenchymal transition(+); Oral squamous cell carcinoma, histone modification, cell invasion(+);cell metastasis(+); Gastric cancer, histone modification, cell migration(+);cell invasion(+); Esophagus squamous cell carcinoma, tumorigenesis(+);cell metastasis(+); PMID 30014633, 24662839, 24840737, 25901533, 28970725, 28260072
- CTNNB1 (catenin beta 1): Lung cancer, apoptosis process(+); Esophagus squamous cell carcinoma, tumorigenesis(+);cell metastasis(+); PMID 26339352, 28260072
- FOXA1 (forkhead box A1): Her2-receptor positive breast cancer, prognosis(-); Lung adenocarcinoma, cell migration(+);cell invasion(+); PMID 27378691, 26658322
- IGF2BP2 (insulin like growth factor 2 mRNA binding protein 2): Colon cancer, transcriptional regulation, cell invasion(+);cell proliferation(+);epithelial to mesenchymal transition(+); Colon cancer, cell invasion(-);cell proliferation(-);cell migration(-);apoptosis process(+); PMID 30335892
- IL6 (interleukin 6): Ovarian cancer, DNA damage(+);chemoresistance(+);senescence(+);NF-kB signaling pathway(+);prognosis(-); Breast cancer, chemoresistance(+); PMID 27041570, 28118613, 29843138, 28420874
- MIR219A1 (microRNA 219a-1): Malignant glioma, sponge, cell proliferation(+);apoptosis process(-); Glioblastoma, sponge, cell proliferation(+);apoptosis process(-); PMID 32978667, 32176624
- MMP9 (matrix metallopeptidase 9): Colon cancer, epithelial to mesenchymal transition(+); Hepatocellular carcinoma, cell proliferation(+); Osteosarcoma, cell proliferation(+);cell invasion(+); Cervical cancer, cell motility(+);cell metastasis(+); Lung cancer, cell migration(+);cell invasion(+); Epithelial ovarian cancer, cell metastasis(+);prognosis(-); Ovarian cancer, DNA damage(+);chemoresistance(+);senescence(+);NF-kB signaling pathway(+); Prostate cancer, cell invasion(+); Breast cancer, chemoresistance(+); Cervical cancer, expression regulation, cell invasion(+); PMID 24840737, 22289527, 25728753, 25405331, 25010625, 24662839, 27041570, 28420874, 25895025, 28082728, 32154165
- MTOR (mechanistic target of rapamycin kinase): Oral squamous cell carcinoma, chemosensitivity(-);cell autophagy(+);apoptosis process(-); Cervical cancer, chemosensitivity(+);apoptosis process(-); Malignant glioma, ceRNA(miR-125a), cell proliferation(+);cell invasion(+);apoptosis process(-); PMID 30053324, 26523512, 32978667
- NFKB1 (nuclear factor kappa B subunit 1): Colorectal cancer, NF-kB signaling pathway(+);chemoresistance(+); Ovarian cancer, transcriptional regulation, DNA damage(+);chemoresistance(+);senescence(+);NF-kB signaling pathway(+);prognosis(-); Breast cancer, chemoresistance(+); Myeloma, cell proliferation(+);apoptosis process(+); PMID 28918035, 27041570, 28118613, 29843138, 28420874, 31799674
- PTEN (phosphatase and tensin homolog): Liver fibrosis, DNA methylation;ceRNA(miR-29b), fibrotic(+); Breast cancer, histone modification, cell proliferation(+);cell invasion(+);cell migration(+); Laryngeal squamous cell carcinoma, DNA methylation, oncogenic role(+); Gastric cancer, ceRNA(miR-17-5p), chemosensitivity(-);cell proliferation(+); PMID 28129115, 30048163, 23141928, 25491133, 30338929
- RB1 (RB transcriptional corepressor 1): Retinoblastoma, cell proliferation(+);Notch signaling pathway(+); PMID 27966488; Endometrial cancer, histone modification, apoptosis process(-);chemosensitivity(-); PMID 30443761
- SP1 (Sp1 transcription factor): Lung adenocarcinoma, chemoresistance(+); Skin squamous cell carcinoma, cell stemness(+);cancer progression(+); PMID 27460077, 34697449

Targets, other relation (7):
- AR (androgen receptor): Prostate cancer, protein stability, cell growth(-);cell invasion(-); PMID 26411689, 25895025, 28082728
- MIR141 (microRNA 141): Cancer, cancer progression(+); PMID 32232211
- MMP13 (matrix metallopeptidase 13): Cartilage damage, WNT/beta-catenin signaling pathway(+); PMID 31366320
- HELLS (helicase, lymphoid specific): Lung adenocarcinoma, interact with protein, cell migration(+);cell invasion(+); PMID 26658322
- LAMTOR5 (late endosomal/lysosomal adaptor, MAPK and MTOR activator 5): Breast cancer, interact with protein, cell growth(+); PMID 26719542
- EED (embryonic ectoderm development): Breast cancer, interact with protein, cell invasion(-);cell metastasis(-); PMID 20393566
- PRC2: Prostate cancer, interact with protein, cell invasion(+); PMID 25895025, 28082728
